Organism: Sus scrofa
Source: Gene Ontology annotations
Aspect: molecular function
Evidence codes: IBA biological aspect of ancestor; IEA electronic annotation

Genes annotated directly (1):
- MATCAP2 (microtubule associated tyrosine carboxypeptidase 2): enables, IEA; IBA

GO term: acyloxyacyl hydrolase activity
Catalysis of the reaction: 3-(acyloxy)acyl group of bacterial toxin = 3-hydroxyacyl group of bacterial toxin + a fatty acid.
Identifier: GO:0050528
Parent terms: is a carboxylic ester hydrolase activity
